Disease: foveal hypoplasia 2
Species: Rattus norvegicus
Database: Rat Genome Database disease ontology annotations
Description: A retinal disease characterized by foveal hypoplasia with decreased visual acuity and nystagmus that has material basis in homozygous or compound heterozygous mutation in the SLC38A8 gene on chromosome 16q23.3. Optic nerve decussation defects and anterior segment dysgenesis are also frequently seen.
Identifier: DOID:0070531
Synonyms: FHONDA; FOVEAL HYPOPLASIA 2 AND OPTIC NERVE MISROUTING WITH OR WITHOUT ANTERIOR SEGMENT DYSGENESIS; FOVEAL HYPOPLASIA 2 WITH OR WITHOUT OPTIC NERVE MISROUTING AND/OR ANTERIOR SEGMENT DYSGENESIS; Foveal Hypoplasia and Anterior Segment Dysgenesis; FOVEAL HYPOPLASIA AND OPTIC NERVE MISROUTING WITH OR WITHOUT ANTERIOR SEGMENT DYSGENESIS; FOVEAL HYPOPLASIA - OPTIC NERVE DECUSSATION DEFECT - ANTERIOR SEGMENT DYSGENESIS SYNDROME
Parent terms: is a autosomal recessive disease; is a retinal disease; is a Foveal Hypoplasia; is a Eye Abnormalities
Evidence codes: ISO sequence orthology; ISS sequence or structural similarity

Genes annotated directly (1):
- Slc38a8 (solute carrier family 38, member 8): ISO from CTD; ISO from OMIM; ISO from ClinVar PMID:24290379; 1 more
